# Cdkn1a

Organism: Mus musculus
Source: miEAA, miRTarBase mature

microRNAs (6):
- mmu-miR-10b-5p
- mmu-miR-291a-3p
- mmu-miR-291b-3p
- mmu-miR-294-3p
- mmu-miR-295-3p
- mmu-miR-302d-3p
